GO0038061 nik nf kappab cascade
Homo sapiens, miEAA, miRWalk GO mature

microRNAs (14):
hsa-miR-106b-5p, hsa-miR-1229-3p, hsa-miR-124-3p, hsa-miR-132-3p, hsa-miR-149-5p, hsa-miR-155-5p, hsa-miR-204-5p, hsa-miR-296-5p, hsa-miR-320a-3p, hsa-miR-34a-5p, hsa-miR-375-3p, hsa-miR-615-3p, hsa-miR-92a-3p, hsa-miR-98-5p
